# NEUROG2 (neurogenin 2)

Organism: Homo sapiens
Source: ChEA3 tissue library, urinary
Content: genes co-expressed with the factor in samples of this tissue

Co-expressed genes (300):
RAC3, GATA4, CDC25A, NKX2-5, MCM2, RP11-251G23.2, RNF40, PARP1, SLAIN1, ZNF689, NPAS1, DPYSL5, NT5C3B, HOXD13, SMOC1, LBX1, PDXP, GBX1, PRMT5, PITX3, DLX4, C1QBP, MCM7, WNT10B, POU4F1,
DHFR, GEMIN4, ARHGDIG, CCDC140, SPINK2, CRYGD, RPA2, CDX2, DEAF1, EN2, RFC2, COPS3, GLO1, CCT7, SSRP1, RFC5, CKB, CDC45, FEN1, DIRAS1, LHX2, DHX30, PCGF6, BARHL2, TCOF1,
MPP2, RIMS4, SNAP47, DLX1, SCML2, REEP2, TIPIN, CDC7, UBE2O, RPS2, CILP2, RRM1, INTS14, MCM6, FBL, ZNF768, SLC35F1, PCMT1, CCT3, RCC1, ENTR1, USP39, PRDM13, KATNA1, NCAPD3,
EEF2, CTPS1, VGLL2, PUSL1, NKX3-2, CHAF1A, MTHFD1, MCM3, MRPL37, FZD9, XRCC6, BRSK2, RPS4X, HPRT1, ABT1, NKX2-8, NUP133, NAA10, RNASEH2A, PRRT4, RBBP7, SNRPB, BIRC5, TARS2, HIRIP3,
PAX3, TEX36, NLE1, SYT3, TRAP1, ELOVL4, VAX2, RPL36A, RACK1, GRK6, GTPBP3, SLC6A15, PDCD2, EFTUD2, PPA1, PRC1, NOC2L, TAF5, POLA2, PPP5C, NKRF, UBE2S, DCLRE1B, HAND1, FARSA,
ISL2, LINC02693, ENTREP3, YDJC, TCP1, AHRR, RDM1, HDHD5, ZWINT, BYSL, NPPC, NME1, PFAS, CDT1, TRIP13, RPS2P55, SENP3, CENPV, KCNC1, IGF2BP1, SP9, EIF3I, CCT4, POLE3, CENPU,
RAD54L, MPI, SF3A3, NABP2, MCMBP, FTLP12, CBX2, ZMYND19, SAE1, EXO1, RADX, ORC1, MYBL2, NCAPH, SIX1, GINS2, LAS1L, RANBP1, PHGDH, KATNB1, SNRPA1, DARS2, WRAP73, LBR, JPH3,
CDC6, MCM4, RRP7A, PMPCA, DTL, LHX8, NME4, PA2G4, FOXG1, ESPL1, AARS2, MCM10, NUP205, CDC23, DPF1, TARS1, XRCC3, CERS1, EEF1G, DNAAF3, MRPS34, SNCB, NVL, HMX3, PPP1R8,
C9orf40, AGK, NDC1, RUVBL2, NPTX1, GMNN, LIN9, ADAM11, TIMELESS, WDR5, UBL7, DRG1, CDCA5, GTF3C5, SAAL1, POLD1, HSF2, MDC1, CHD1L, NHP2, POLR3H, TXLNG, SNRNP40, GLA, CDCA7,
YARS1, TRIM9, EDC3, DCTPP1, MRM3, KCNB2, RP11-573D15.1, BORA, PAGR1, RPS2P5, MAZ, CDK16, HEY1, RPL4, EIF4A3, POP7, WASF1, JMJD4, FBXO5, MKS1, UTP18, NOLC1, MZT1, MRPL12, HDDC3,
TFAM, KLHDC3, GNL2, PAICS, TEDC2, EPOP, TMEM106C, CIAO1, XTBD1, E2F1, PDCD2L, STIP1, CKAP2, NUP188, USP1, DLX2, EIF3B, BLM, ILF2, FANCI, BCOR, UNG, NOP14, WDR77, APRT,
EBF3, RPF2, PRPF19, DAXX, PM20D2, NOP2, SUPT16H, DNAAF5, DCLRE1A, MLST8, FRAT2, LSM4, CDK4, RAN, ALYREF, RPL9, DDX20, AURKB, IPO4, RPS10, HAPLN2, ATAD3A, PPIH, ALDH18A1, RAET1K
